Organism: Homo sapiens
Source: Harmonizome dataset HMDB Metabolites of Enzymes
Set type: metabolite
Association: protein-metabolite associations by manual literature curation
Measurement: association by literature curation

Genes (34):
MOGAT3, PNPLA3, APOE, CPT1B, PNLIPRP1, DGAT2, PNLIPRP2, CD36, SLC27A1, MGLL, MOGAT1, DGAT1, LIPC, CES1, PLB1, PNPLA4, PNLIP, APOC3, MTTP, APOB, APOA1, CEL, P4HB, APOA5, LIPF,
CETP, CPT1A, LIPG, APOA4, MOGAT2, LPL, LIPE, CPT2, LIPA

Gene set: TG(16:0/18:3(6Z,9Z,12Z)/20:3n6)
Link: http://www.hmdb.ca/metabolites/HMDB44293
